lncAPP
Homo sapiens, LncTarD

Positively regulated targets (1):
- ZEB2/CDH2: Prostate cancer, ceRNA(miR-218), cell proliferation(+);cell invasion(+);cell migration(+); PMID 31107971

Negatively regulated targets (1):
- miR-218: Prostate cancer, sponge, cell proliferation(+);cell invasion(+);cell migration(+); PMID 31107971
